female breast carcinoma
Homo sapiens, Harmonizome dataset DISEASES Text-mining Gene-Disease Association Evidence Scores

A breast carcinoma that is manifested in the female breast. (Human Disease Ontology, DOID_7843)

Set type: disease
Association: gene-disease associations from automated text-mining of biomedical literature
Measurement: association by text-mining

Genes (14):
- VASH1 (vasohibin 1)
- ERBB2 (erb-b2 receptor tyrosine kinase 2)
- PGR (progesterone receptor)
- ESR1 (estrogen receptor 1)
- FAT2 (FAT atypical cadherin 2)
- STS (steroid sulfatase)
- BRCA1 (BRCA1 DNA repair associated)
- PIP (prolactin induced protein)
- DLL1 (delta like canonical Notch ligand 1)
- TP53 (tumor protein p53)
- CTSD (cathepsin D)
- ACP3 (acid phosphatase 3)
- EGFR (epidermal growth factor receptor)
- MLH1 (mutL homolog 1)
